microRNA: mmu-miR-93-5p (part 2 of 2)
Species: Mus musculus
Database: DIANA-TarBase v9

Targets supported by HITS-CLIP, continued:
Nfib, Nfic, Nfil3, Nfix, Nfkb1, Nfkb2, Nfkbia, Nfkbiz, Nfrkb, Nfs1, Nfu1, Nfx1, Nfxl1, Nfya, Nfyc, Ngdn, Ngrn, Nherf1, Nhlrc2, Nhsl3, Niban1, Niban2, Nicn1, Nid1, Nif3l1,
Nin, Nipa2, Nipal3, Nipbl, Nipsnap3b, Nisch, Nit1, Nkap, Nkrf, Nktr, Nkx2-5, Nlk, Nln, Nlrc5, Nmd3, Nme1, Nme1-nme2, Nme7, Nmi, Nmnat3, Nmral1, Nmt1, Nmt2, Nnt, Noazfp,
Noct, Nol10, Nol11, Nol12, Nol4l, Nol6, Nolc1, Nom1, Nono, Nop14, Nop16, Nop56, Nop58, Nop9, Nos2, Nosip, Notch1, Notch2, Npas2, Npat, Npc1, Npepps, Nploc4, Npm1, Nppa,
Nptn, Nr1d2, Nr1h2, Nr1h3, Nr2c1, Nr2c2, Nr2f2, Nr3c1, Nr3c2, Nr4a1, Nr4a2, Nr4a3, Nr6a1, Nrap, Nras, Nrbp1, Nrdc, Nrde2, Nrip1, Nrn1, Nrp1, Nrp2, Nrros, Nrtn, Nsd1,
Nsd2, Nsd3, Nsfl1c, Nsg2, Nsmaf, Nsun2, Nsun4, Nsun6, Nt5c3, Nt5dc1, Nt5dc2, Nt5dc3, Ntan1, Ntaq1, Ntn1, Ntng2, Nuak2, Nub1, Nucb1, Nucks1, Nucleolin, Nudcd2, Nudt1, Nudt12, Nudt3,
Nudt5, Nufip1, Nufip2, Numa1, Numb, Nup107, Nup133, Nup153, Nup155, Nup160, Nup188, Nup205, Nup210, Nup214, Nup35, Nup37, Nup42, Nup43, Nup50, Nup54, Nup58, Nup62, Nup85, Nup88, Nup98,
Nvl, Nxf1, Nxn, Nxpe2, Nxpe3, Oaf, Oard1, Oas2, Oas3, Oat, Obi1, Obscn, Ociad1, Ocln, Ocrl, Oga, Ogdh, Ogfod1, Ogfod2, Ogfod3, Ogfr, Ogfrl1, Ogn, Ogt, Oit3,
Ola1, Olfm1, Olfml2b, Olfml3, Onecut1, Onecut2, Opa1, Optn, Orai1, Orai3, Orc2, Orc3, Orc5, Orc6, Ormdl1, Osbp, Osbp2, Osbpl11, Osbpl1a, Osbpl2, Osbpl3, Osbpl8, Osbpl9, Osgin1, Osm,
Ostf1, Otub1, Otud1, Otud7b, Otulinl, Ovca2, Oxa1l, Oxct1, Oxnad1, Oxr1, Oxsm, Oxsr1, P2rx4, P2rx7, P2ry1, P2ry10, P2ry10b, P2ry12, P2ry6, P4ha1, P4hb, Pabpc1, Pacs1, Pacs2, Pacsin2,
Pacsin3, Paf1, Pafah1b1, Pafah1b2, Pag1, Pah, Paics, Paip2, Paip2b, Pak1ip1, Pak2, Pak4, Pakap, Palb2, Pald1, Palld, Pals1, Pals2, Pam, Pan2, Pan3, Pank1, Pank2, Pank3, Pank4,
Panx1, Papola, Papolg, Papss2, Paqr7, Paqr9, Pard6b, Parg, Park7, Parm1, Parn, Parp1, Parp10, Parp12, Parp14, Parp4, Parp6, Parp9, Parpbp, Parva, Parvb, Parvg, Pask, Patj, Patl1,
Patz1, Pax5, Paxbp1, Paxip1, Pbk, Pbrm1, Pbx2, Pcbp1, Pcbp2, Pccb, Pcdh7, Pcdhgc3, Pced1a, Pcf11, Pcgf2, Pcgf3, Pcgf5, Pcif1, Pck1, Pclaf, Pcm1, Pcmt1, Pcmtd2, Pcna, Pcnp,
Pcnt, Pcnx1, Pcp4l1, Pctp, Pcx, Pcyox1, Pcyt1a, Pcyt1b, Pcyt2, Pdcd11, Pdcd1lg2, Pdcd4, Pdcd6, Pdcd6ip, Pdcd7, Pdcl, Pde12, Pde2a, Pde3a, Pde3b, Pde4a, Pde4b, Pde4d, Pde4dip, Pde5a,
Pde7a, Pde8a, Pdgfa, Pdgfb, Pdha1, Pdhb, Pdhx, Pdia3, Pdia4, Pdia5, Pdia6, Pdik1l, Pdk1, Pdk2, Pdk3, Pdk4, Pdlim5, Pdp2, Pdpk1, Pdpr, Pds5a, Pds5b, Pdxdc1, Pdxk, Pdzd8,
Pea15a, Peak1, Pecam1, Pecr, Pef1, Peli1, Pelp1, Penk, Pepd, Per1, Per3, Pes1, Pex13, Pex2, Pex3, Pex5, Pex6, Pfas, Pfdn1, Pfdn4, Pfdn5, Pfkfb3, Pfkl, Pfkm, Pfkp,
Pgam2, Pgap1, Pgap2, Pgd, Pggt1b, Pgk1, Pgls, Pglyrp2, Pgm1, Pgm2l1, Pgm3, Pgm5, Pgp, Pgrmc1, Pgrmc2, Pgs1, Phactr2, Phactr4, Phaf1, Phb2, Phc2, Phc3, Pheta1, Phf1, Phf12,
Phf13, Phf2, Phf20, Phf20l1, Phf21a, Phf23, Phf3, Phf5a, Phf6, Phf8, Phip, Phka2, Phkb, Phkg2, Phlda1, Phldb1, Phlpp1, Phlpp2, Phpt1, Phtf1, Phtf2, Phyh, Pi4k2b, Pi4ka, Pi4kb,
Pias1, Pias2, Pias4, Pibf1, Picalm, Pid1, Pif1, Pigc, Pigf, Pigg, Pigm, Pigq, Pigr, Pigu, Pigx, Pik3ap1, Pik3c2a, Pik3c2b, Pik3c3, Pik3ca, Pik3cb, Pik3cd, Pik3cg, Pik3ip1, Pik3r1,
Pik3r3, Pik3r4, Pikfyve, Pim1, Pim3, Pink1, Pinx1, Pip4k2a, Pip4k2b, Pip4p2, Pip5k1a, Pip5k1b, Pip5k1c, Pipox, Pir, Pirb, Pirt, Pisd, Pitpnb, Pitpnc1, Pitpnm2, Pja2, Pkd1, Pklr, Pkm,
Pkmyt1, Pkn1, Pkn2, Pknox1, Pkp2, Pkp4, Pla2g12a, Pla2g4a, Pla2g6, Pla2r1, Plaa, Plaat3, Plagl1, Plagl2, Plau, Plbd1, Plcb2, Plcd1, Plce1, Plcg1, Plcl2, Plcxd2, Pld1, Plec, Plek,
Plekha1, Plekha3, Plekha7, Plekha8, Plekhj1, Plekhm1, Plekhm2, Plekhm3, Plekho2, Plg, Plin2, Plin3, Plk2, Plk4, Plod2, Plpp3, Plrg1, Pls3, Plscr3, Plscr4, Pltp, Plxdc1, Plxdc2, Plxna1, Plxna2,
Plxna3, Plxnb2, Plxnc1, Plxnd1, Pm20d2, Pmepa1, Pmf1, Pml, Pmm2, Pmpca, Pmpcb, Pnisr, Pnkd, Pnn, Pnp, Pnpla2, Pnpla8, Pnpo, Pnpt1, Pnrc1, Podnl1, Podxl, Pofut1, Pogk, Poglut1,
Poglut3, Pogz, Pola1, Pola2, Poldip2, Pole, Pole2, Pole3, Polg, Polg2, Polh, Polk, Poll, Polq, Polr1a, Polr1c, Polr1e, Polr2a, Polr2b, Polr2h, Polr2j, Polr2m, Polr3a, Polr3b, Polr3c,
Polr3e, Polr3f, Polr3g, Polr3gl, Polr3k, Pom121, Pomk, Pon1, Pon2, Pon3, Pot1a, Pou2f1, Pou2f2, Ppa1, Ppard, Ppargc1a, Ppat, Ppfia1, Ppfibp1, Pphln1, Ppib, Ppig, Ppih, Ppil2, Ppil3,
Ppil4, Ppip5k2, Ppm1a, Ppm1b, Ppm1f, Ppm1g, Ppm1h, Ppm1k, Ppm1l, Ppme1, Ppox, Ppp1ca, Ppp1cb, Ppp1cc, Ppp1r10, Ppp1r11, Ppp1r12a, Ppp1r12b, Ppp1r12c, Ppp1r13b, Ppp1r14c, Ppp1r16b, Ppp1r18, Ppp1r21, Ppp1r3a,
Ppp1r3b, Ppp1r3e, Ppp1r3g, Ppp1r9a, Ppp2ca, Ppp2cb, Ppp2r2a, Ppp2r3a, Ppp2r5a, Ppp2r5c, Ppp2r5e, Ppp3ca, Ppp3cb, Ppp3cc, Ppp3r1, Ppp4c, Ppp4r1, Ppp4r2, Ppp4r3a, Ppp4r3b, Ppp6c, Ppp6r1, Ppp6r3, Ppt1, Pptc7,
Ppwd1, Prag1, Prc1, Prdm1, Prdm16, Prdm4, Prdx2, Prdx3, Prdx5, Prdx6, Prelid2, Prelid3b, Prep, Prepl, Prex1, Prex2, Prim1, Prim2, Prkaa1, Prkaa2, Prkab2, Prkaca, Prkacb, Prkag1, Prkag2,
Prkar1a, Prkar2a, Prkca, Prkcb, Prkcd, Prkce, Prkch, Prkcq, Prkcsh, Prkd3, Prkdc, Prkx, Prlr, Prmt2ip, Prmt5, Prmt6, Prmt9, Prnp, Proc, Prodh2, Prorsd1, Pros1, Proser1, Proser2, Prox1,
Prpf18, Prpf19, Prpf3, Prpf38a, Prpf39, Prpf40a, Prpf6, Prps1, Prps1l3, Prps2, Prr11, Prr12, Prr13, Prr14, Prr14l, Prr15, Prrc1, Prrc2a, Prrc2b, Prrc2c, Prrg1, Prune2, Prxl2c, Psap, Psd3,
Psd4, Psen1, Psen2, Psip1, Psma1, Psma2, Psma3, Psma4, Psma6, Psma7, Psmb2, Psmb4, Psmb9, Psmc2, Psmc4, Psmc5, Psmc6, Psmd1, Psmd11, Psmd12, Psmd13, Psmd2, Psmd3, Psmd4, Psmd6,
Psmd8, Psme1, Psme2b, Psme3, Psme4, Psmf1, Psmg1, Pspc1, Psph, Pstpip2, Ptafr, Ptar1, Ptbp1, Ptbp2, Ptbp3, Ptcd1, Ptcd3, Ptch1, Ptdss1, Ptdss2, Pten, Pter, Ptger4, Ptgfrn, Ptgr2,
Ptk2, Ptk2b, Ptma, Ptp4a1, Ptp4a2, Ptpn1, Ptpn11, Ptpn12, Ptpn13, Ptpn2, Ptpn3, Ptpn4, Ptpn7, Ptpn9, Ptprb, Ptprc, Ptprd, Ptpre, Ptprf, Ptprg, Ptprj, Ptprk, Ptpro, Ptrh2, Pts,
Puf60, Pum1, Pum2, Pura, Purb, Pus10, Pvr, Pwwp2a, Pwwp3a, Pxdn, Pxk, Pxmp2, Pygb, Pygl, Pygm, Pygo2, Pyroxd2, Pzp2, Qars1, Qki, Qpct, Qrich1, Qser1, Qsox1, Qsox2,
R3hcc1l, R3hdm1, R3hdm2, Rab10, Rab11a, Rab11b, Rab11fip1, Rab11fip2, Rab12, Rab14, Rab18, Rab1a, Rab1b, Rab21, Rab22a, Rab23, Rab2a, Rab33b, Rab39a, Rab3a, Rab3gap2, Rab3il1, Rab40c, Rab43, Rab5b,
Rab5c, Rab6a, Rab6b, Rab7, Rab7b, Rab8a, Rab8b, Rabac1, Rabep1, Rabgap1, Rabggta, Rabggtb, Rabl2, Rabl6, Rac1, Racgap1, Rad17, Rad18, Rad21, Rad23b, Rad50, Rad51b, Rad54b, Rad54l, Rad54l2,
Rad9a, Rai1, Rala, Ralbp1, Ralgapa2, Ralgapb, Ralgps1, Ralgps2, Raly, Ranbp10, Ranbp2, Ranbp3, Ranbp9, Rap1b, Rap1gap2, Rap1gds1, Rap2c, Rapgef1, Rapgef2, Rapgef4, Rapgef6, Rapgefl1, Raph1, Rara, Rarres2,
Rars1, Rars2, Rasa1, Rasa2, Rasa3, Rasa4, Rasal2, Rasal3, Rasd1, Rasgef1a, Rasgef1b, Rasgrp1, Rasgrp2, Rasl11b, Rassf2, Rassf3, Rassf4, Rassf5, Raver1, Rb1, Rb1cc1, Rbbp6, Rbbp7, Rbbp9, Rbl1,
Rbl2, Rbm12, Rbm12b2, Rbm14, Rbm15, Rbm15b, Rbm18, Rbm20, Rbm22, Rbm24, Rbm25, Rbm26, Rbm27, Rbm33, Rbm39, Rbm4, Rbm5, Rbm6, Rbm8a, Rbms1, Rbp4, Rbpj, Rbsn, Rc3h1, Rc3h2,
Rcan3, Rcbtb1, Rcbtb2, Rcc1, Rchy1, Rcn1, Rcn2, Rcor1, Rdh10, Rdh7, Rdx, Reck, Reep5, Rel, Rela, Relch, Rell1, Reln, Rere, Resf1, Ret, Retreg1, Retreg2, Retreg3, Rev3l,
Rex1bd, Rexo1, Rexo2, Rfc2, Rfc3, Rfng, Rfwd3, Rfx1, Rfx3, Rfx5, Rfx7, Rgcc, Rgl2, Rgmb, Rgn, Rgs10, Rgs12, Rgs19, Rgs2, Rgs5, Rhbdd2, Rhbdf2, Rhob, Rhobtb1, Rhoc,
Rhoq, Rhot1, Rhot2, Ric1, Ric8b, Rictor, Rif1, Rigi, Rimoc1, Rinl, Rint1, Riok3, Riox1, Riox2, Ripk1, Ripor2, Rlf, Rlim, Rmdn1, Rmdn3, Rmi1, Rmi2, Rmnd5a, Rmnd5b, Rnase4,
Rnaseh2a, Rnaseh2b, Rnasek, Rnd3, Rnf10, Rnf103, Rnf11, Rnf111, Rnf114, Rnf115, Rnf121, Rnf122, Rnf128, Rnf13, Rnf130, Rnf138, Rnf139, Rnf141, Rnf144b, Rnf145, Rnf146, Rnf149, Rnf150, Rnf152, Rnf157,
Rnf166, Rnf167, Rnf168, Rnf169, Rnf181, Rnf19a, Rnf19b, Rnf2, Rnf20, Rnf213, Rnf216, Rnf217, Rnf220, Rnf24, Rnf26, Rnf38, Rnf41, Rnf44, Rnf5, Rnf6, Rnf7, Rnf8, Rnft2, Rngtt, Rnh1,
Rnls, Rnmt, Ro60, Rock1, Rock2, Rogdi, Rora, Rp2, Rpa1, Rpa2, Rpap3, Rpe, Rpf1, Rpf2, Rpia, Rpl15, Rpl22, Rpl4, Rpl7l1, Rpl9, Rpn1, Rpn2, Rpp30, Rpp38, Rprd2,
Rps13, Rps14, Rps15a, Rps20, Rps26, Rps27l, Rps3, Rps5, Rps6ka1, Rps6ka3, Rps6ka4, Rps6ka5, Rps6kb1, Rps6kc1, Rptor, Rpusd4, Rraga, Rragc, Rragd, Rras, Rreb1, Rrm1, Rrm2, Rrn3, Rrp1,
Rrp1b, Rsad2, Rsbn1, Rsbn1l, Rsf1, Rsl1d1, Rspry1, Rsrc2, Rsrp1, Rsu1, Rtca, Rtcb, Rtn3, Rtn4, Rtp4, Rtraf, Rttn, Rubcn, Rufy2, Rundc1, Runx1, Runx1t1, Runx2, Runx3, Ruvbl2,
Rwdd4a, Rxra, Rxrg, Rxylt1, Ryk, Ryr2, S100pbp, S1pr1, Sack1g, Sacm1l, Sacs, Safb, Safb2, Sall4, Samd1, Samd10, Samd12, Samd8, Samd9l, Samhd1, Samm50, Samtor, Sanbr, Sap130, Sar1a,
Sar1b, Saraf, Sardh, Sars1, Sart1, Sash3, Sass6, Sat1, Satb1, Sbno1, Sbno2, Sc5d, Scaf11, Scaf4, Scaf8, Scai, Scamp1, Scamp2, Scarb2, Sccpdh, Scd2, Scfd1, Scfd2, Scml4, Scn4a,
Scn5a, Scoc, Scp2, Scpep1, Scrn3, Scyl1, Scyl2, Scyl3, Sdad1, Sdc1, Sdc4, Sdcbp, Sdccag8, Sdf2, Sdf4, Sdha, Sdhaf1, Sdhb, Sdhc, Sdhd, Sdr39u1, Sds, Sdsl, Sec11a, Sec14l1,
Sec14l4, Sec16a, Sec16b, Sec22a, Sec22b, Sec23a, Sec23b, Sec23ip, Sec24a, Sec24b, Sec24c, Sec24d, Sec61b, Sec62, Sec63, Secisbp2l, Seh1l, Sel1l, Selenbp1, Selenof, Selenoh, Selenoi, Selenop, Selenos, Selenot,
Sell, Selp, Sema4b, Sema4c, Sema4d, Sema4f, Sema6d, Sema7a, Senp1, Senp2, Senp5, Senp6, Senp7, Sephs1, Sephs2, Sepsecs, Sept2, Septin1, Septin10, Septin11, Septin2, Septin5, Septin6, Septin7, Septin9,
Serbp1, Serf2, Serhl, Serinc1, Serinc3, Serinc5, Serp1, Serpina10, Serpina12, Serpina1b, Serpina1d, Serpina1e, Serpina3k, Serpina3m, Serpinb6a, Serpinb6b, Serpinc1, Serpind1, Serpine1, Serpine2, Serpinh1, Sertad1, Sertad2, Sesn1, Sesn3,
Sestd1, Setbp1, Setd1b, Setd2, Setd5, Setd7, Setdb1, Setx, Sf1, Sf3a2, Sf3a3, Sf3b1, Sf3b2, Sf3b3, Sf3b6, Sfi1, Sfmbt2, Sfpq, Sft2d2, Sft2d3, Sfxn3, Sfxn5, Sgcb, Sgcg, Sgk1,
Sgk2, Sgk3, Sgms1, Sgpp1, Sh2b3, Sh2d3c, Sh3bgrl, Sh3bgrl2, Sh3bp4, Sh3bp5, Sh3gl3, Sh3glb1, Sh3kbp1, Sh3pxd2a, Sh3rf1, Shank2, Sharpin, Shc4, Shcbp1, Shisa5, Shoc2, Shprh, Shtn1, Siah1a, Siah2,
Sidt2, Sigirr, Siglec1, Sigmar1, Sik1, Sik2, Sik3, Sike1, Sin3a, Sin3b, Sipa1l1, Sipa1l3, Sirpa, Sirt1, Sirt4, Sirt7, Siva1, Skap2, Ski, Skic3, Skida1, Skp1, Skp2, Sla, Slain1,
Slain2, Slbp, Slc10a1, Slc10a7, Slc11a1, Slc11a2, Slc12a2, Slc12a6, Slc12a7, Slc16a1, Slc16a10, Slc16a12, Slc16a2, Slc16a3, Slc16a6, Slc17a2, Slc17a6, Slc17a8, Slc18a2, Slc19a2, Slc1a2, Slc1a4, Slc20a1, Slc22a23, Slc22a3,
Slc22a7, Slc23a2, Slc25a10, Slc25a11, Slc25a12, Slc25a13, Slc25a15, Slc25a16, Slc25a17, Slc25a20, Slc25a22, Slc25a23, Slc25a25, Slc25a26, Slc25a28, Slc25a3, Slc25a32, Slc25a36, Slc25a37, Slc25a39, Slc25a4, Slc25a40, Slc25a42, Slc25a44, Slc25a45,
Slc25a46, Slc25a47, Slc25a5, Slc25a51, Slc26a1, Slc26a10, Slc26a2, Slc27a2, Slc27a4, Slc27a5, Slc29a2, Slc2a1, Slc2a3, Slc2a6, Slc30a1, Slc30a5, Slc30a6, Slc30a7, Slc30a9, Slc31a1, Slc31a2, Slc33a1, Slc35a1, Slc35a4, Slc35a5,
Slc35b1, Slc35b2, Slc35b3, Slc35b4, Slc35c1, Slc35d1, Slc35d2, Slc35e1, Slc35f5, Slc35f6, Slc35g2, Slc36a1, Slc36a4, Slc37a2, Slc37a3, Slc37a4, Slc38a1, Slc38a2, Slc38a3, Slc38a4, Slc38a9, Slc39a10, Slc39a11, Slc39a14, Slc39a9,
Slc3a1, Slc40a1, Slc41a1, Slc41a2, Slc43a2, Slc43a3, Slc44a1, Slc44a2, Slc45a4, Slc46a1, Slc46a3, Slc48a1, Slc49a4, Slc4a1ap, Slc4a2, Slc4a3, Slc4a4, Slc4a7, Slc50a1, Slc52a2, Slc5a3, Slc61a1, Slc6a6, Slc6a7, Slc6a8,
Slc71a2, Slc72a1, Slc7a1, Slc7a2, Slc7a8, Slc8a1, Slc8b1, Slc9a1, Slc9a6, Slc9a7, Slc9a8, Slco1b2, Slco2a1, Slco2b1, Slco4a1, Slf1, Slf2, Slfn2, Slirp, Slk, Slmap, Slx1b, Slx4, Slx4ip, Smad1,
Smad2, Smad4, Smad5, Smad6, Smad7, Smap1, Smap2, Smarca2, Smarca4, Smarcad1, Smarcal1, Smarcc1, Smarcc2, Smarcd1, Smarcd2, Smc1a, Smc2, Smc3, Smc4, Smc6, Smchd1, Smcr8, Smdt1, Smg1, Smg6,
Smg7, Smim10l2a, Smim12, Smim14, Smim15, Smim7, Smim8, Smox, Smpd1, Smpd2, Smpdl3a, Smpdl3b, Smtnl2, Smu1, Smug1, Smurf2, Snapin, Snd1, Snn, Snrk, Snrnp200, Snrnp70, Snrpb, Snrpb2, Sntb1,
Sntb2, Snx12, Snx13, Snx16, Snx17, Snx18, Snx2, Snx25, Snx3, Snx30, Snx33, Snx4, Snx5, Snx8, Snx9, Soat1, Socs2, Socs3, Socs4, Socs5, Socs6, Socs7, Sod2, Son, Sorbs1,
Sorbs2, Sorbs3, Sorl1, Sos2, Sowahb, Sowahc, Sox18, Sox4, Sox6, Sox9, Sp1, Sp100, Sp2, Sp3, Spag5, Spag7, Spag9, Sparc, Sparcl1, Spart, Spast, Spata1, Spata13, Spata20, Spata2l,
Spats2, Spcs2, Spcs3, Specc1, Speg, Spen, Sphk2, Spice1, Spin1, Spin4, Spindoc, Spock2, Spop, Spopl, Spp1, Sppl2a, Sppl2b, Sppl3, Spr, Spred1, Spred3, Sprtn, Spry1, Spry2, Spry4,
Spryd3, Spryd4, Spsb1, Sptan1, Sptb, Sptbn1, Sptbn2, Sptlc2, Sptssa, Spty2d1, Sqor, Sqstm1, Srbd1, Srcap, Srd5a3, Srebf1, Srebf2, Srek1, Srek1ip1, Srf, Srfbp1, Srgap2, Sri, Srp14, Srp68,
Srp72, Srp9, Srpk1, Srpk2, Srpra, Srprb, Srrm1, Srrm2, Srrt, Srsf1, Srsf10, Srsf11, Srsf2, Srsf4, Srsf6, Srsf7, Srsf9, Ss18, Ss18l1, Ssb, Ssbp2, Ssbp3, Ssh1, Ssh2, Ssh3,
Sspn, Ssr1, Ssr2, Ssr3, Ssrp1, St13, St3gal1, St3gal4, St3gal5, St6gal1, St6galnac2, St6galnac4, St8sia1, St8sia4, St8sia6, Stab1, Stag1, Stag2, Stam, Stambpl1, Stap1, Stard13, Stard4, Stard6, Stard7,
Stard9, Stat1, Stat2, Stat3, Stat4, Stat5a, Stat5b, Stau1, Stau2, Steap4, Steep1, Stil, Stim2, Stimate, Stip1, Stk11, Stk16, Stk17b, Stk26, Stk3, Stk35, Stk38, Stk38l, Stk39, Stk4,
Stom, Ston1, Ston2, Stox2, Stra6l, Strap, Strip1, Strip2, Strn, Strn3, Stt3a, Stx12, Stx16, Stx17, Stx6, Stx7, Stxbp1, Stxbp3, Stxbp5, Sub1, Sucla2, Suclg1, Suco, Suds3, Sufu,
Sugt1, Sulf2, Sult1d1, Sumf1, Sumo1, Sun1, Sun2, Suox, Supt16, Supt20, Supt3, Supt5, Supt6, Supt7l, Supv3l1, Surf4, Susd3, Susd6, Suv39h2, Suz12, Svil, Swap70, Swt1, Syce2, Syde1,
Syk, Sympk, Syncrip, Syne1, Syne2, Syne3, Syne4, Syngr2, Synj1, Synj2, Synpo2, Sypl1, Sys1, Syt11, Szrd1, Szt2, Tab2, Tab3, Tacc1, Tacc2, Tada1, Tada2b, Taf1, Taf12, Taf13,
Taf15, Taf1a, Taf1b, Taf3, Taf4, Taf4b, Taf5, Taf6, Taf9b, Tagln2, Tanc1, Tanc2, Tank, Taok1, Taok2, Taok3, Tap1, Tapt1, Tarbp1, Tarbp2, Tardbp, Tars1, Tars3, Tasor2, Tasp1,
Tat, Tatdn2, Tax1bp1, Tbc1d1, Tbc1d10b, Tbc1d12, Tbc1d14, Tbc1d15, Tbc1d20, Tbc1d22a, Tbc1d22b, Tbc1d24, Tbc1d2b, Tbc1d30, Tbc1d31, Tbc1d32, Tbc1d5, Tbc1d7, Tbc1d8, Tbc1d8b, Tbc1d9, Tbc1d9b, Tbccd1, Tbcd, Tbce,
Tbcel, Tbck, Tbk1, Tbkbp1, Tbl1x, Tbl1xr1, Tbl2, Tbpl1, Tbrg1, Tbrg4, Tbx20, Tbx21, Tbx3, Tcaim, Tcea1, Tceanc, Tceanc2, Tcerg1, Tcf12, Tcf20, Tcf25, Tcf4, Tcirg1, Tcn2, Tcp1,
Tcp11l2, Tdp2, Tdrd3, Tdrd7, Tead1, Tecr, Tef, Tefm, Tent2, Tent4b, Tent5a, Tent5c, Tep1, Tepsin, Terf1, Terf2ip, Tes, Tes3-ps, Tet1, Tet2, Tet3, Tex10, Tex15, Tex2, Tex261,
Tex264, Tex30, Tfam, Tfap4, Tfb1m, Tfcp2, Tfdp1, Tfdp2, Tfe3, Tfeb, Tfg, Tfip11, Tfpi2, Tfr2, Tfrc, Tgds, Tgfb3, Tgfbi, Tgfbr1, Tgfbr2, Tgfbr3, Tgfbrap1, Tgif1, Tgm2, Tgoln1,
Tgs1, Thada, Thap1, Thap11, Thap12, Thap2, Thap4, Thbs4, Them4, Them6, Themis, Thoc1, Thoc2, Thoc3, Thoc6, Thoc7, Thop1, Thra, Thrap3, Thrb, Thumpd1, Thumpd3, Thy1, Tia1, Tial1,
Tiam1, Tiam2, Ticam1, Tigar, Timeless, Timm10, Timm44, Timm8b, Timp2, Timp3, Timp4, Tiparp, Tirap, Tjp2, Tjp3, Tk2, Tkfc, Tkt, Tlcd3a, Tlcd4, Tle4, Tlk1, Tln1, Tln2, Tlr13,
Tlr2, Tlr3, Tlr4, Tm2d2, Tm6sf1, Tm7sf2, Tm7sf3, Tm9sf2, Tm9sf3, Tm9sf4, Tmbim1, Tmbim4, Tmbim6, Tmc6, Tmc8, Tmcc1, Tmcc3, Tmco1, Tmed3, Tmed4, Tmed5, Tmed8, Tmem101, Tmem106a, Tmem106b,
Tmem106c, Tmem109, Tmem117, Tmem123, Tmem126b, Tmem127, Tmem128, Tmem131, Tmem131l, Tmem135, Tmem143, Tmem147, Tmem154, Tmem161b, Tmem163, Tmem164, Tmem165, Tmem167, Tmem167b, Tmem168, Tmem170, Tmem170b, Tmem18, Tmem181a, Tmem183a,
Tmem184b, Tmem185b, Tmem205, Tmem214, Tmem230, Tmem234, Tmem243, Tmem245, Tmem248, Tmem256, Tmem258, Tmem263, Tmem38a, Tmem38b, Tmem39b, Tmem43, Tmem45a, Tmem50b, Tmem59, Tmem60, Tmem63a, Tmem64, Tmem65, Tmem67, Tmem68,
Tmem69, Tmem70, Tmem86a, Tmem87a, Tmem87b, Tmem94, Tmem97, Tmem9b, Tmf1, Tmod3, Tmpo, Tmppe, Tmprss6, Tmsb10, Tmtc2, Tmtc4, Tmub2, Tmx1, Tmx3, Tmx4, Tnfaip1, Tnfaip3, Tnfaip8, Tnfaip8l1, Tnfaip8l2,
Tnfrsf11a, Tnfrsf18, Tnfrsf19, Tnfrsf1a, Tnfrsf1b, Tnfrsf21, Tnfrsf22, Tnfrsf26, Tnfrsf4, Tnfsf11, Tnfsf12, Tnfsf14, Tnfsf9, Tnik, Tnks, Tnks2, Tnnc1, Tnnt2, Tnpo1, Tnpo2, Tnpo3, Tnrc18, Tnrc6a, Tnrc6b, Tnrc6c,
Tns1, Tns3, Tob1, Tob2, Tollip, Tomm20, Tomm22, Tomm6, Tomm70a, Top1, Top2a, Top2b, Topors, Tor1a, Tor1aip1, Tor1aip2, Tor1b, Tor4a, Tox, Tox4, Tpcn1, Tpd52, Tpi1, Tpm1, Tpm3,
Tpm4, Tpp2, Tpr, Tpst2, Tpx2, Tra2a, Tradd, Traf1, Traf3, Traf3ip2, Traf4, Traf6, Traf7, Trafd1, Trak1, Trak2, Tram1, Tram2, Trap1, Trappc10, Trappc11, Trappc12, Trappc13, Trappc14, Trappc3,
Trappc4, Trappc5, Trappc8, Trib1, Trib2, Trim23, Trim24, Trim25, Trim28, Trim30d, Trim33, Trim35, Trim36, Trim37, Trim41, Trim44, Trim55, Trim59, Trim6, Trim63, Trim8, Trio, Trip10, Trip11, Trip12,
Trip13, Trir, Trmt11, Trmt1l, Trmt2b, Trmt5, Trmt6, Trp53, Trp53bp1, Trp53i13, Trp53inp1, Trp53inp2, Trpc4ap, Trpm7, Trps1, Trrap, Trub2, Tsc1, Tsc2, Tsc22d1, Tsc22d2, Tsc22d3, Tsg101, Tshz1, Tsku,
Tsn, Tsnax, Tspan12, Tspan13, Tspan18, Tspan31, Tspan4, Tspan9, Tspo, Tspyl1, Tsr1, Tst, Tstd3, Ttc13, Ttc14, Ttc17, Ttc21b, Ttc3, Ttc33, Ttc39b, Ttc4, Ttc7, Ttc7b, Ttc9c, Tti1,
Ttk, Ttll12, Ttll4, Ttn, Ttpal, Ttr, Ttyh2, Tuba4a, Tubb4b, Tubb6, Tube1, Tubgcp5, Tubgcp6, Tusc2, Tut4, Tut7, Tvp23b, Twf1, Txlna, Txlnb, Txndc11, Txndc16, Txndc5, Txndc9, Txnrd1,
Tyms, U2surp, Uap1, Uba1, Uba2, Uba3, Uba6, Uba7, Ubac2, Ubald2, Ubap1, Ubap2, Ubap2l, Ubash3a, Ubash3b, Ubc, Ube2b, Ube2c, Ube2d1, Ube2d3, Ube2e1, Ube2e2, Ube2f, Ube2g1, Ube2h,
Ube2j1, Ube2k, Ube2q1, Ube2q2, Ube2w, Ube2z, Ube3a, Ube3b, Ube3c, Ube4a, Ube4b, Ubfd1, Ubl3, Ubl4a, Ubl7, Ubn1, Ubn2, Ubox5, Ubp1, Ubqln1, Ubqln2, Ubqln4, Ubr1, Ubr2, Ubr3,
Ubr4, Ubr5, Ubr7, Ubtf, Ubxn2b, Ubxn4, Ubxn7, Uchl5, Uck2, Ucp2, Uevld, Ufd1, Ufl1, Ufsp2, Ugcg, Ugdh, Uggt1, Ugp2, Ugt1a1, Ugt1a5, Ugt1a7c, Ugt2a3, Ugt2b34, Ugt2b36, Ugt3a1,
Ugt3a2, Uhmk1, Uhrf1, Uimc1, Ulk1, Ulk2, Umad1, Unc119b, Unc13b, Unc13d, Unc45b, Unc50, Unc93b1, Ung, Unkl, Uox, Upf1, Upf2, Uqcc1, Uqcc6, Uqcr10, Uqcrb, Uqcrc1, Uqcrc2, Uqcrh,
Urb1, Urb2, Urgcp, Uri1, Uroc1, Usf3, Uso1, Usp10, Usp12, Usp13, Usp14, Usp15, Usp19, Usp2, Usp21, Usp22, Usp24, Usp25, Usp28, Usp3, Usp32, Usp33, Usp34, Usp36, Usp37,
Usp38, Usp39, Usp4, Usp40, Usp42, Usp45, Usp46, Usp47, Usp48, Usp49, Usp5, Usp53, Usp6nl, Usp7, Usp8, Usp9x, Uspl1, Ust, Utp15, Utp18, Utp20, Utp23, Utp4, Utp6, Utrn,
Uty, Uvrag, Uxs1, Vamp1, Vamp2, Vamp3, Vangl1, Vapa, Vapb, Vasp, Vav3, Vbp1, Vcl, Vcpip1, Vcpkmt, Vdac1, Vdac2, Vegfa, Vezf1, Vgll4, Vim, Vipas39, Virma, Vkorc1l1, Vldlr,
Vma12, Vma21, Vmn1r66, Vmp1, Vps11, Vps13a, Vps13b, Vps13c, Vps13d, Vps25, Vps26a, Vps26c, Vps28, Vps29, Vps33a, Vps35, Vps35l, Vps37a, Vps37c, Vps39, Vps41, Vps4b, Vps50, Vps52, Vps53,
Vps54, Vrk1, Vrk3, Vsir, Vta1, Vtn, Vwa5a, Vwa8, Wac, Wapl, Wars1, Was, Wasf2, Washc4, Washc5, Wasl, Wbp11, Wbp1l, Wbp4, Wdcp, Wdfy2, Wdfy3, Wdfy4, Wdr1, Wdr11,
Wdr13, Wdr19, Wdr20, Wdr26, Wdr33, Wdr35, Wdr37, Wdr43, Wdr44, Wdr45, Wdr45b, Wdr47, Wdr48, Wdr59, Wdr6, Wdr7, Wdr75, Wdr82, Wdr89, Wee1, Wfs1, Wipf1, Wipf2, Wipf3, Wipi1,
Wipi2, Wiz, Wls, Wnk1, Wrn, Wrnip1, Wsb1, Wtap, Wwp1, Wwtr1, Xab2, Xaf1, Xbp1, Xdh, Xiap, Xirp1, Xirp2, Xk, Xpc, Xpnpep1, Xpnpep3, Xpo1, Xpo4, Xpo5, Xpo6,
Xpot, Xpr1, Xrcc1, Xrcc2, Xrcc4, Xrn1, Xrn2, Xtbd1, Xylb, Yaf2, Yars2, Yeats2, Yes1, Yif1b, Yipf1, Yipf2, Yipf3, Yipf4, Yipf6, Yme1l1, Yod1, Ypel2, Ypel3, Ypel4, Yrdc,
Ythdc1, Ythdc2, Ythdf2, Ythdf3, Ywhab, Ywhae, Ywhag, Ywhaz, Yy1, Zap70, Zbed6, Zbtb1, Zbtb10, Zbtb11, Zbtb16, Zbtb18, Zbtb20, Zbtb21, Zbtb24, Zbtb26, Zbtb33, Zbtb34, Zbtb35, Zbtb37, Zbtb38,
Zbtb39, Zbtb4, Zbtb41, Zbtb43, Zbtb44, Zbtb46, Zbtb6, Zbtb7a, Zbtb7b, Zbtb8os, Zbtb9, Zc3h10, Zc3h12d, Zc3h13, Zc3h14, Zc3h15, Zc3h4, Zc3h6, Zc3h7a, Zc3h7b, Zc3hav1, Zc3hc1, Zcchc2, Zcchc24, Zcchc4,
Zcchc7, Zcchc8, Zcrb1, Zdhhc1, Zdhhc13, Zdhhc15, Zdhhc16, Zdhhc17, Zdhhc18, Zdhhc20, Zdhhc21, Zdhhc3, Zdhhc7, Zdhhc8, Zdhhc9, Zeb1, Zeb2, Zer1, Zfand2a, Zfand3, Zfand5, Zfand6, Zfc3h1, Zfhx2, Zfhx3,
Zfp1, Zfp106, Zfp111, Zfp120, Zfp141, Zfp143, Zfp148, Zfp157, Zfp160, Zfp207, Zfp212, Zfp213, Zfp217, Zfp236, Zfp26, Zfp263, Zfp273, Zfp275, Zfp280b, Zfp280c, Zfp280d, Zfp281, Zfp282, Zfp296, Zfp317,
Zfp322a, Zfp326, Zfp346, Zfp354c, Zfp36, Zfp362, Zfp367, Zfp369, Zfp36l1, Zfp39, Zfp395, Zfp407, Zfp408, Zfp410, Zfp445, Zfp451, Zfp456, Zfp46, Zfp462, Zfp467, Zfp473, Zfp512, Zfp512b, Zfp513, Zfp516,
Zfp518a, Zfp518b, Zfp52, Zfp53, Zfp54, Zfp568, Zfp592, Zfp597, Zfp60, Zfp608, Zfp609, Zfp62, Zfp622, Zfp638, Zfp639, Zfp644, Zfp646, Zfp65, Zfp652, Zfp654, Zfp664, Zfp677, Zfp687, Zfp689, Zfp703,
Zfp704, Zfp706, Zfp707, Zfp708, Zfp709, Zfp729b, Zfp738, Zfp740, Zfp768, Zfp770, Zfp772, Zfp775, Zfp800, Zfp808, Zfp81, Zfp827, Zfp831, Zfp84, Zfp85, Zfp865, Zfp87, Zfp871, Zfp874a, Zfp874b, Zfp9,
Zfp90, Zfp91, Zfp933, Zfp948, Zfp961, Zfp974, Zfp992, Zfpm1, Zfr, Zfx, Zfyve16, Zfyve21, Zfyve9, Zhx1, Zhx2, Zhx3, Zim1, Zkscan1, Zkscan8, Zmiz1, Zmiz2, Zmpste24, Zmym1, Zmym2, Zmym4,
Zmym5, Zmynd11, Zmynd8, Znfx1, Zng1, Znhit1, Znrf1, Znrf2, Znrf3, Zpr1, Zranb1, Zranb2, Zrsr2, Zscan12, Zswim3, Zswim8, Zup1, Zwint, Zxdc, Zyg11a, Zyg11b, Zzef1, Zzz3

Targets supported by HITS-CLIP, qCLASH (75):
- Mlh1 (mutL homolog 1)
- Togaram1 (TOG array regulator of axonemal microtubules 1)
- Cand1 (cullin associated and neddylation disassociated 1)
- Nf1 (neurofibromin 1)
- Bod1l (biorientation of chromosomes in cell division 1-like)
- Atad2b (ATPase family, AAA domain containing 2B)
- Med19 (mediator complex subunit 19)
- Paip1 (polyadenylate binding protein-interacting protein 1)
- Strbp (spermatid perinuclear RNA binding protein)
- Dusp2 (dual specificity phosphatase 2)
- Rab3gap1 (RAB3 GTPase activating protein subunit 1)
- Fbxo22 (F-box protein 22)
- Hmox1 (heme oxygenase 1)
- Txnip (thioredoxin interacting protein)
- Rack1 (receptor for activated C kinase 1)
- Ralgapa1 (Ral GTPase activating protein, alpha subunit 1)
- Mtmr14 (myotubularin related protein 14)
- Ankrd13c (ankyrin repeat domain 13c)
- Spg11 (SPG11, spatacsin vesicle trafficking associated)
- Gsk3b (glycogen synthase kinase 3 beta)
- Snw1 (SNW domain containing 1)
- Spring1 (SREBF pathway regulator in golgi 1)
- Rab11fip3 (RAB11 family interacting protein 3 (class II))
- Prpf4b (pre-mRNA processing factor 4B)
- Farsb (phenylalanyl-tRNA synthetase, beta subunit)
- Hif1an (hypoxia-inducible factor 1, alpha subunit inhibitor)
- Ppp1r8 (protein phosphatase 1, regulatory subunit 8)
- Bmpr2 (bone morphogenetic protein receptor type 2)
- Snx27 (sorting nexin family member 27)
- Stc1 (stanniocalcin 1)
- Pigo (phosphatidylinositol glycan anchor biosynthesis, class O)
- Atg16l1 (autophagy related 16 like 1)
- Agps (alkylglycerone phosphate synthase)
- Ankhd1 (ankyrin repeat and KH domain containing 1)
- Bcap29 (B cell receptor associated protein 29)
- Gars1 (glycyl-tRNA synthetase 1)
- Slc3a2 (solute carrier family 3 (activators of dibasic and neutral amino acid transport), member 2)
- Kmt2d (lysine (K)-specific methyltransferase 2D)
- Xpo7 (exportin 7)
- Ncbp3 (nuclear cap binding subunit 3)
- Mcm3ap (minichromosome maintenance complex component 3 associated protein)
- Usp31 (ubiquitin specific peptidase 31)
- Ppp1r15b (protein phosphatase 1, regulatory subunit 15B)
- Sbf2 (SET binding factor 2)
- Api5 (apoptosis inhibitor 5)
- Arhgap11a (Rho GTPase activating protein 11A)
- Smarca5 (SNF2 related chromatin remodeling ATPase 5)
- Sesn2 (sestrin 2)
- Gigyf1 (GRB10 interacting GYF protein 1)
- Rest (RE1-silencing transcription factor)
- Zfyve26 (zinc finger, FYVE domain containing 26)
- Cc2d1a (coiled-coil and C2 domain containing 1A)
- Zfp292 (zinc finger protein 292)
- Sp4 (trans-acting transcription factor 4)
- Csnk1a1 (casein kinase 1, alpha 1)
- Rras2 (RAS oncogene related 2)
- Ccnd1 (cyclin D1)
- Eea1 (early endosome antigen 1)
- Fancd2 (Fanconi anemia, complementation group D2)
- Stt3b (STT3, subunit of the oligosaccharyltransferase complex, homolog B (S. cerevisiae))
- Prpf8 (pre-mRNA processing factor 8)
- Reep3 (receptor accessory protein 3)
- Unk (unkempt family zinc finger)
- Skil (SKI-like proto-oncogene)
- Dmxl1 (Dmx-like 1)
- Sos1 (SOS Ras/Rac guanine nucleotide exchange factor 1)
- Tasor (transcription activation suppressor)
- Plk3 (polo like kinase 3)
- Ago2 (argonaute RISC catalytic subunit 2)
- Nhlrc3 (NHL repeat containing 3)
- Otud4 (OTU domain containing 4)
- Sgpl1 (sphingosine phosphate lyase 1)
- Mnt (max binding protein)
- Eef1g (eukaryotic translation elongation factor 1 gamma)
- Rad51c (RAD51 paralog C)

Targets supported by qCLASH (19):
Mtss1, Ube2o, Dnajc27, Ppp2r1a, Ywhaq, Ints1, Brat1, Tcof1, Ranbp6, Camk2n2, Npc1l1, Morf4l1, Klhl17, Tbc1d17, Anp32e, Slc24a3, Cdsn, Ltbp3, Tom1l1
